Organism: Mus musculus
Source: Gene Ontology annotations
Aspect: biological process
Evidence codes: IDA direct assay; IEA electronic annotation; IMP mutant phenotype; ISO sequence orthology; ISS sequence or structural similarity

Genes annotated directly (5):
- Cpt1b (carnitine palmitoyltransferase 1b, muscle): involved in, IDA PMID:32040503
- Dct (dopachrome tautomerase): involved in, ISS; IEA; ISO
- Lcn2 (lipocalin 2): involved in, IEA
- Opn3 (opsin 3): involved in, IMP PMID:32040503; ISS; IEA; ISO
- Tyr (tyrosinase): involved in, ISS; IEA; ISO

GO term: response to blue light
Any process that results in a change in state or activity of a cell or an organism (in terms of movement, secretion, enzyme production, gene expression, etc.) as a result of a blue light stimulus. Blue light is electromagnetic radiation with a wavelength of between 440 and 500nm.
Identifier: GO:0009637
Synonyms: blue light response; blue-light response; response to blue light stimulus
Parent terms: is a response to light stimulus
